LINC01235
Homo sapiens, Enrichr library lncHUB lncRNA Co-Expression

Set type: genes whose expression correlates most with the named gene across public RNA-seq samples
Resource: https://amp.pharm.mssm.edu/lnchub/

Genes (100):
- GJA4 (gap junction protein alpha 4)
- ROBO4 (roundabout guidance receptor 4)
- GIMAP8 (GTPase, IMAP family member 8)
- CYYR1 (cysteine and tyrosine rich 1)
- LHFPL6 (LHFPL tetraspan subfamily member 6)
- GRB10 (growth factor receptor bound protein 10)
- CX3CL1 (C-X3-C motif chemokine ligand 1)
- USHBP1 (USH1 protein network component harmonin binding protein 1)
- RCBTB2 (RCC1 and BTB domain containing protein 2)
- SNRK (SNF related kinase)
- TIE1 (tyrosine kinase with immunoglobulin like and EGF like domains 1)
- CSN1S1 (casein alpha s1)
- COL23A1 (collagen type XXIII alpha 1 chain)
- OGFRL1 (opioid growth factor receptor like 1)
- IL3RA (interleukin 3 receptor subunit alpha)
- PDGFB (platelet derived growth factor subunit B)
- TM4SF18 (transmembrane 4 L six family member 18)
- AFAP1L1 (actin filament associated protein 1 like 1)
- MYCT1 (MYC target 1)
- LDB2 (LIM domain binding 2)
- ECSCR (endothelial cell surface expressed chemotaxis and apoptosis regulator)
- APOLD1 (apolipoprotein L domain containing 1)
- CDH13 (cadherin 13)
- FLT1 (fms related receptor tyrosine kinase 1)
- ADGRL4 (adhesion G protein-coupled receptor L4)
- NPHP3-ACAD11 (NPHP3-ACAD11 readthrough (NMD candidate))
- BTN1A1 (butyrophilin subfamily 1 member A1)
- ZNF395 (zinc finger protein 395)
- ANGPT2 (angiopoietin 2)
- SH3GLB1 (SH3 domain containing GRB2 like, endophilin B1)
- ENPP2 (ectonucleotide pyrophosphatase/phosphodiesterase 2)
- DIPK2B (divergent protein kinase domain 2B)
- GIMAP7 (GTPase, IMAP family member 7)
- KDR (kinase insert domain receptor)
- NRIP2 (nuclear receptor interacting protein 2)
- LRRC70 (leucine rich repeat containing 70)
- BTNL9 (butyrophilin like 9)
- SPAAR (small regulatory polypeptide of amino acid response)
- NR3C1 (nuclear receptor subfamily 3 group C member 1)
- MMRN2 (multimerin 2)
- EXOC3L2 (exocyst complex component 3 like 2)
- ZNF366 (zinc finger protein 366)
- OLAH (oleoyl-ACP hydrolase)
- TLR3 (toll like receptor 3)
- RSU1 (Ras suppressor protein 1)
- NFIB (nuclear factor I B)
- FBXL5 (F-box and leucine rich repeat protein 5)
- TGFBR2 (transforming growth factor beta receptor 2)
- INSR (insulin receptor)
- PLVAP (plasmalemma vesicle associated protein)
- ELF5 (E74 like ETS transcription factor 5)
- GPR4 (G protein-coupled receptor 4)
- SEC14L1 (SEC14 like lipid binding 1)
- PDGFD (platelet derived growth factor D)
- TMEM88 (transmembrane protein 88)
- DLL4 (delta like canonical Notch ligand 4)
- COXFA4L2 (cytochrome c oxidase hypoxia associated subunit FA4L2)
- CRIM1 (cysteine rich transmembrane BMP regulator 1)
- MAML2 (mastermind like transcriptional coactivator 2)
- XDH (xanthine dehydrogenase)
- DEPP1 (DEPP autophagy regulator 1)
- RGL1 (ral guanine nucleotide dissociation stimulator like 1)
- BNIP3L (BCL2 interacting protein 3 like)
- GIMAP4 (GTPase, IMAP family member 4)
- ARHGEF15 (Rho guanine nucleotide exchange factor 15)
- EGLN3 (egl-9 family hypoxia inducible factor 3)
- ENPP3 (ectonucleotide pyrophosphatase/phosphodiesterase 3)
- ANGPTL4 (angiopoietin like 4)
- ITGA1 (integrin subunit alpha 1)
- RBP7 (retinol binding protein 7)
- ESAM (endothelial cell adhesion molecule)
- FLT4 (fms related receptor tyrosine kinase 4)
- PCDH12 (protocadherin 12)
- ENG (endoglin)
- APLN (apelin)
- CCM2L (CCM2 like scaffold protein)
- ENPEP (glutamyl aminopeptidase)
- ESM1 (endothelial cell specific molecule 1)
- CD93 (CD93 molecule)
- TMEM204 (transmembrane protein 204)
- VWF (von Willebrand factor)
- SLC6A3 (solute carrier family 6 member 3)
- STAC2 (SH3 and cysteine rich domain 2)
- NRP1 (neuropilin 1)
- CDH5 (cadherin 5)
- PECAM1 (platelet and endothelial cell adhesion molecule 1)
- POFUT4 (protein O-fucosyltransferase 4)
- COL4A1 (collagen type IV alpha 1 chain)
- RHOJ (ras homolog family member J)
- DYSF (dysferlin)
- CLEC14A (C-type lectin domain containing 14A)
- NOTCH4 (notch receptor 4)
- CD180 (CD180 molecule)
- LALBA (lactalbumin alpha)
- GIMAP6 (GTPase, IMAP family member 6)
- CD34 (CD34 molecule)
- BCL6B (BCL6B transcription repressor)
- S1PR1 (sphingosine-1-phosphate receptor 1)
- EXOC3L1 (exocyst complex component 3 like 1)
- ASPA (aspartoacylase)
